# PMC4230043-Table3.XLSX-Combined NR Aging Gene Set Down-P-Adjusted Bonferoni 0 05

Organism: Homo sapiens
Source: Enrichr library Rummagene signatures
Set type: gene sets mined from supplementary tables of open-access papers
Resource: https://rummagene.com/

Labelled down (21):
- E2F1 (E2F transcription factor 1)
- E2F3 (E2F transcription factor 3)
- E2F4 (E2F transcription factor 4)
- E2F6 (E2F transcription factor 6)
- EGR1 (early growth response 1)
- EGR2 (early growth response 2)
- ESR1 (estrogen receptor 1)
- INSM1 (INSM transcriptional repressor 1)
- KLF5 (KLF transcription factor 5)
- NFKB1 (nuclear factor kappa B subunit 1)
- NR2C2 (nuclear receptor subfamily 2 group C member 2)
- NRF1 (nuclear respiratory factor 1)
- PLAG1 (PLAG1 zinc finger)
- REST (RE1 silencing transcription factor)
- RREB1 (ras responsive element binding protein 1)
- SP1 (Sp1 transcription factor)
- SP2 (Sp2 transcription factor)
- TFAP2A (transcription factor AP-2 alpha)
- TFF2 (trefoil factor 2)
- ZBTB33 (zinc finger and BTB domain containing 33)
- ZNF263 (zinc finger protein 263)

Study: PMC4230043
